Organism: Caenorhabditis elegans
Source: Alliance of Genome Resources disease annotations
Evidence codes: IEA electronic annotation

Associated genes (1):
- chd-1 (Chromodomain-helicase-DNA-binding protein 1): implicated via orthology, IEA based on CHD1 (Hsa)

Disease: Pilarowski-Bjornsson syndrome
An autosomal dominant intellectual developmental disorder characterized by delayed development, impaired intellectual development, speech apraxia, and mild dysmorphic features that has material basis in heterozygous mutation in the CHD1 gene on chromosome 5q.
Identifier: DOID:0070757
Synonyms: CHD1-RELATED CONDITION; developmental delay and speech apraxia with or without seizures; PILBOS
Parent terms: is a autosomal dominant intellectual developmental disorder; is a syndrome
